Pericyte, Ovary, Ovarian clear cell carcinoma
Homo sapiens, CellMarker 2.0

Cell Ontology: CL:0000669
Papers: A multi-ethnic analysis of immune-related gene expression signatures in patients with ovarian clear cell carcinoma. The Journal of pathology 2021 (PMID 34322886)
Tissue: Ovary
Condition: Ovarian clear cell carcinoma

Marker genes (1):
- PDGFRB (platelet derived growth factor receptor beta): experiment (PMID 34322886)
